TNFSF12-TNFSF13 (Homo sapiens): relations recorded in MSigDB transcription factor motif sets

TNFSF12-TNFSF13 has its expression controlled by AR; E4F1; GTF2A1; GTF2A2.